Organism: Homo sapiens
Source: Human Phenotype Ontology gene annotations

Genes with this phenotype in their diseases (4):
- COL10A1 (collagen type X alpha 1 chain): Schmid metaphyseal chondrodysplasia (OMIM:156500)
- KNSTRN (kinetochore localized astrin (SPAG5) binding protein): Combined immunodeficiency with facio-oculo-skeletal anomalies (ORPHA:221139, frequent)
- RMP64 (ribonuclease MRP subunit p64): anauxetic dysplasia 3 (OMIM:618853, 5/5)
- PIK3CD (phosphatidylinositol-4,5-bisphosphate 3-kinase catalytic subunit delta): Combined immunodeficiency with facio-oculo-skeletal anomalies (ORPHA:221139, frequent)

Phenotype: Broad middle phalanx of finger
Increased width of the middle phalanx of finger.
Identifier: HP:0009844
Synonyms: Broad middle finger bones; Broad middle phalanges of finger; Broad middle phalanges of the hand
Parent terms: is a Broad phalanges of the hand; is a Abnormal middle phalanx morphology of the hand
